Curated Gene Ontology annotations of one organism
Evidence codes: ISS sequence or structural similarity

host cell Golgi apparatus (cellular component, GO:0044177)
- Segment-10 (Non-structural protein P8): located in, ISS

host cell plasma membrane (cellular component, GO:0020002)
- Segment-10: located in, ISS

ATP hydrolysis activity (molecular function, GO:0016887)
- Segment-9 (Helicase VP6-A): enables, ISS

Organism: Bluetongue virus (serotype 2 / isolate USA)
